# POU3F2 (POU class 3 homeobox 2)

Organism: Homo sapiens
Source: ChEA3 tissue library, upper GI
Content: genes co-expressed with the factor in samples of this tissue

Co-expressed genes (300):
CTA-242H14.1, CLUHP4, TTR, TMIGD1, RP11-603J24.7, SIGLEC15, ACSL1, HELT, BP-2168N6.3, RP11-366M4.15, C12orf42, UCN3, HINT1P1, SLC38A8, RP11-211A18.1, TSEN15P1, DEPP1, RPL21P66, RP11-170N16.1, HEPACAM2, RPS20P5, JTBP1, RPL23AP89, ARHGEF39, TIMM8AP1,
RPL12P25, CCL19, AC019129.1, RFX6, NKX2-2, ABCC11, AC006548.19, RP11-1070A24.1, RP11-438J1.1, PRKCG, INSM1, AC105402.3, IGFBPL1, BTG2, C12orf75, ARX, RP11-69M1.4, SPRY2, CTD-2267D19.4, C1orf105, HNRNPA1P76, NEUROD1, GPR160, SLC35F3, EGF,
MORF4L1P1, POU3F3, EGR4, GHRL, CCNJL, PHGR1, MRM1, ISL1, CTD-2666L21.3, SDHAF2, NPAS4, DNAJA4, NFE2L3P1, RPL34P33, RP11-19N8.2, BTBD17, RPS26P15, RP11-481K16.2, PPP4R4, RP4-620F22.3, PTPRN2, CNNM1, AP5Z1, NPHP4, HSPA1A,
RP11-111F16.2, TSPYL2, ZDHHC14, PNPT1P1, MAP3K4, CFC1, ASAH1, GP2, TBL1X, CNGA3, RPL7AP60, BHMT, ADCY1, NEURL1, MBD4, SSTR3, MPIG6B, RP11-175B9.2, FBXL8, ECI1, PPP1R1A, VWA5B2, ZNF844, LVRN, KRT8P30,
CRACDL, TEX22, ZFHX3, SKOR2, NPM1P24, RPL7L1P10, SP8, RP11-368J21.3, HSPA6, RP11-234B24.6, RPL39P34, NIM1K, ALDH1A1, RP3-520B18.1, C16orf86, HMGN2P17, KIAA2013, CLU, AC009022.1, SELENOI, IRX5, CHPT1, SYT13, C3P1, RP11-328J14.2,
SDCBPP2, PANX1, MANEA, FOXA2, RP11-482L11.1, MSI1, BRS3, MIR1915HG, CES3, IGHVII-28-2, C6orf163, FOXF2, RP11-465N4.2, NADSYN1, TRPM4, SPATA7, HERPUD1, SRRM4, GOLGA2P9, TMEM38A, MORC1, LIN54, RIPPLY3, FBXO2, BFSP1,
RPL9P7, SMC1B, AC109829.2, ZNF662, FAAH, STUM, RPL7AP34, AC108463.2, RP11-795J1.2, PCK1, TMEM214, NLRP3, NAPEPLD, PHLPP1, SERTAD4BP, CLCNKA, AKAP11, VPS39, OAZ2, ITGA8, YPEL5, PVRIG2P, GSG1L, TNFRSF14, FCGBP,
SLC10A1, FAM47A, HIRAP1, RBMXL3, NOVA2, TMEM62, PIGR, SLC39A11, LINGO2, RP11-526A4.1, RP11-241M13.2, FKBP1AP2, TMEM200B, ATP2A3, PRB1, NRSN1, SRD5A3P1, RP11-148O7.2, RP5-998G20.1, SDHDP2, DISP2, RP11-434H6.2, RP11-697N18.2, BCRP8, MYO9B,
URAD, RP11-578F21.6, RP11-47A17.2, GPT, RP11-762I7.5, GPR18, ZNF965P, GAL3ST2, RNF8, RP11-328P23.3, AC017028.1, CHCHD4P4, TECTA, AC024060.1, NXPE1, CHIC2, SPMAP2L, HNMT, MUC2, AC104073.1, RP11-613E4.4, KCNA6, COL4A4, SLC6A7, KIR3DS1,
IGSF22, AGGF1P6, FOXE3, MT1F, RP11-62C3.10, RP11-172C16.5, RP11-7G12.2, HOXB8, DUSP8P2, AC092384.1, AC096649.1, MON2, P4HTM, RXFP4, RP11-95J11.1, RP11-451H23.1, NXPE4, TMEM72, CTB-25J19.1, ABCC6, ATXN7L1, SLC39A5, PIK3AP1, NPY4R, SMKR1,
CCDC92B, RPS3P2, CTC-344H19.6, SLC32A1, ELOA2, REPS2, PCDH8P1, PCDHB7, DDI1, RP11-382N13.3, RP11-345J13.1, UGT1A13P, ALG1L8P, CHAT, HSD11B2, STAU2, RP11-407N17.2, DPY19L2, ARPC4-TTLL3, YR211F11.2, POLR3E, DUSP8P5, KB-1247B1.1, OMP, RP11-288H12.3,
CMBL, RP11-440E5.1, MCOLN2, NEU4, DADB-127H9.10, ANKRD30BL, CDC42EP3P1, ATOH1, WNK2, AC073410.1, PRXL2C, RP11-212F11.1, RPS3AP6, RPL21P38, CCNH, PLEKHB1, MYL6BP1, RP11-15J10.9, RP11-24H1.1, H3-4, AC018867.1, CEACAM16, AC108925.1, TRBV29OR9-2, ATG16L2
